RNA phosphodiester bond hydrolysis, exonucleolytic (GO:0090503)
Mus musculus, miEAA, GO Annotations indirect mature

microRNAs (4):
mmu-miR-17-5p mmu-miR-301b-3p mmu-miR-329-3p mmu-miR-362-3p
